# Allergic Symptom

Organism: Homo sapiens
Source: Harmonizome dataset DisGeNET Gene-Phenotype Associations
Set type: phenotype
Association: gene-phenotype associations curated from genetic association studies
Measurement: genetic association by data aggregation from genome-wide association and other genetic association studies

Genes (35):
- CCL11 (C-C motif chemokine ligand 11)
- CCL17 (C-C motif chemokine ligand 17)
- CHIA (chitinase acidic)
- CXCL10 (C-X-C motif chemokine ligand 10)
- FOXP3 (forkhead box P3)
- HDC (histidine decarboxylase)
- HIF1A (hypoxia inducible factor 1 subunit alpha)
- HRH1 (histamine receptor H1)
- IFNG (interferon gamma)
- IL10 (interleukin 10)
- IL13 (interleukin 13)
- IL17A (interleukin 17A)
- IL21 (interleukin 21)
- IL4 (interleukin 4)
- IL5 (interleukin 5)
- IL9 (interleukin 9)
- JAG1 (jagged canonical Notch ligand 1)
- LGALS9 (galectin 9)
- LILRB4 (leukocyte immunoglobulin like receptor B4)
- NLRP3 (NLR family pyrin domain containing 3)
- NOD2 (nucleotide binding oligomerization domain containing 2)
- NOTCH1 (notch receptor 1)
- NPSR1 (neuropeptide S receptor 1)
- PVALB (parvalbumin)
- RNASE3 (ribonuclease A family member 3)
- SEMA3A (semaphorin 3A)
- SERPING1 (serpin family G member 1)
- SIRT1 (sirtuin 1)
- SPP1 (secreted phosphoprotein 1)
- TLR2 (toll like receptor 2)
- TNFRSF4 (TNF receptor superfamily member 4)
- TNFSF4 (TNF superfamily member 4)
- TSLP (thymic stromal lymphopoietin)
- UBD (ubiquitin like modifier D)
- VEGFA (vascular endothelial growth factor A)

Link: https://www.disgenet.org/browser/0/1/0/C0740903
